MED25 (mediator complex subunit 25)
Homo sapiens, GTRD 20.06

Method: at least one ChIP-seq meta-cluster of the factor in the promoter, -1000 to +100 bp from the transcription start site

Bound genes (171):
LY6K, AC092944.1, RNU5D-1, AXL, ENSG00000278050, H4C3, GLUD1P3, AC104777.1, EEPD1, AC007249.1, ITGB1, GRAMD1B, H3C12, MIR584, ENSG00000255400, KRT7, LTBP1, C1orf105, RNU6-1106P, NNMT, CD151, AK5, AC131254.2, ITGB2, LINC00513,
ENSG00000259265, ROCK2, H2BC17, MSMP, EYS, BHLHE40, H4C11, AL137071.1, Z93241.1, SH3TC2-DT, LOC124905013, PLAU, POLDIP3, LOC105370777, MIR5188, ENSG00000255568, KMT2A, HMGA2, AP003555.1, BEST3, ENSG00000237945, BMS1P4-AGAP5, DDIT4, TTC3, NRP1,
SCAT8, FEZ2, HOXA10, RPS7, CP, H2AC17, ENSG00000240875, H2BC8, LOC105371773, H1-4, SSTR5-AS1, RNU5A-1, ENSG00000273812, CXCL8, ENSG00000267375, TTLL11-IT1, BCAN-AS2, ITGB1-DT, PRAC2, HDX, H3-3B, SIGLEC15, ENSG00000262001, GPX1, RNU11,
VMP1, ENSG00000277653, AC111149.2, RNU5E-4P, AC010201.1, S100A2, AL360012.1, AC016831.1, MED24, LINC01730, AP000769.2, LINC02098, TRIB1, RNU2-2, H2AC8, RNA5SP146, LINC02889, LURAP1L-AS1, ENSG00000267519, LINC02709, SPRED2, BMS1P4, DUSP6, WWTR1, UBC,
RNU5E-1, PIGC, TSPAN4, NAALADL2, LOC105372988, TRIB3, TBL1X, COX16, STX1A, RNU12, STX16, STAT1, CUL3, RNU5B-1, MIR23A, LOC124904154, ANAPC5, IGF2BP2-AS1, RNU7-1, SMAD3, MITD1, AP005329.3, BRWD1, TMEM105, SSTR5,
ENSG00000227036, CLASP1, SRI, NEAT1, MYL12A, S100A16, MIR27A, KRT18, MALAT1, CYP1B1, H4C8, ENSG00000277542, KRT8, CLDN6, CLDN14, RNU5F-1, ETS1, LOC105376713, KRT15, ERCC1, ABCA10, FERMT2, H3C4, NAV3, AL133410.1,
WDR74, EHD1, ENSG00000278144, MIR100HG, ENSG00000272273, AC144450.1, FLOT1, H4C2, TGILR, PVT1, ITGB5, RNU4-1, STX16-NPEPL1, MRPL30, LINC02288, C12orf57, RNU4ATAC, AC092675.1, AC011731.1, ENSG00000258404, MYEOV
